# Nfkb1

Organism: Rattus norvegicus
Source: miEAA, TransmiR Transcription factors precursor

microRNAs (3):
rno-mir-21, rno-mir-195, rno-mir-26a
